19168792-TableS3
Homo sapiens, Harmonizome dataset GeneSigDB Published Gene Signatures

Study: PMID:19168792
Link: http://genesigdb.org/genesigdb/signaturedetail.jsp?signatureId=19168792-TableS3
Set type: PubMedID
Association: gene-PubMedID associations by PubMedID of publication reporting gene signature
Measurement: association by data aggregation

Genes (804):
TPM1, GOLM1, GRIA2, LHX3, RASAL1, GRIN2B, NUDCD1, ME1, PCDHB1, FAM81A, OAZ3, SCG3, FOXG1, MSX1, CADPS, ETV1, TAC1, ZFP28, SATB2, PAQR5, SLC26A5, PNPT1, HPSE2, TCF21, GPR149,
KIF1B, FSTL1, MACROH2A2, ZNF560, ADAMTS20, ASB10, ZNF132, SAMD12, MIER3, GLRA3, LONRF3, CA10, CTCFL, PCDHB14, PHF20, GRHL2, SYT6, XPNPEP2, PCDHB18P, ALDH1A3, HCN1, NHS, SPMIP5, AMER2, POU3F4,
LAMB1, WNT4, NOVA1, MYO5B, GABRG3, SINHCAF, PTPN13, CEP192, ALS2, PPP2CA, CDS1, DMRTA2, RAB3C, LIN28B, CYP7B1, PGAP4, NPAS3, CEP78, CACNA1E, PENK, GPR173, SLC6A15, LBX1, TBX4, CHAT,
THBS4, FGF17, OCLN, CACNG8, TRIM59, OXTR, TBC1D8B, MIPOL1, MT2A, ACOX3, KRTAP10-3, SLC2A3, MAGI1, JPH1, OPHN1, ZNF565, MRPL55, CACNA1G, WFDC2, ZNF232, TUBB6, CCDC185, INTU, NUP58, POU3F2,
SEMA5A, TFAP2C, TCEAL2, UTF1, CDKN2B, PCDH8, GALM, MYL4, IFT56, STX18, LRATD1, CCR7, PDE10A, SMC3, ESRRG, ADAMTS19, RNF207, ULK1, GRM7, RHOH, RELN, HSPA4L, NKX2-1, UBE2E3, CNN3,
PEX16, IGF2-AS, HOXD8, MAST4, TBX2, GSX1, TAF3, VN1R2, ICAM3, MDGA1, ZIM2, GRM1, PTPRR, CXCL1, MAB21L1, IL2RA, SLITRK4, SLC25A51, MYO7A, TNPO3, PROX1, NID1, ARHGAP29, PAF1, RNH1,
ACTA1, EFNA5, SIAE, GRM3, PPP2R2C, FRMD3, LRPAP1, DACT2, TACSTD2, C12orf56, CDH3, DKK3, PTGIS, SERPINA10, GABBR2, NXPH1, L2HGDH, EDEM1, FTSJ3, CHL1, BMP6, STRIP2, VSX1, RASGRF1, GJB3,
CDO1, ZIC5, MRPS15, IFNLR1, CPLX2, ZDBF2, RXFP3, GJB6, FADS6, ELAVL2, SLC6A11, ZNF502, BTAF1, EML1, FARP2, KRT81, C19orf33, ABCC3, PDK4, SLITRK3, PTGFR, ZNF540, PDX1, NLRP10, PRLH,
ADCY8, ERICH1, PITX2, ASNS, COL21A1, LPL, KCNS2, PRDM6, FNDC4, MINAR1, KRTAP10-12, ZNF462, PCDHB17P, GLG1, MYH7, REXO2, VAX1, GDAP1L1, NFIB, DRD1, TFPI2, MYOD1, HAPLN1, RERG, HCN4,
GPR50, NPAS4, CCDC60, EYA4, HOXA5, FOXE3, GPR139, MARCKS, MSX2, NRN1, FEZ1, DOCK5, EPHA7, EPHA5, HMHB1, PCDH20, C1QTNF3, NPNT, HTRA1, EPB41L4A, FRMPD4, PYGO1, SIX1, TBC1D31, ZNF804A,
SPTBN4, CLDN1, NELL1, SLC1A6, KIF26A, TNK1, GFRA1, BASP1, CNKSR3, ADGRA1, TJP1, SDC1, CACNA1A, BMP8A, PTP4A1, ALX3, PTPRO, TNFRSF1A, CADPS2, KIDINS220, ZNF471, POFUT1, ITGBL1, HTR1B, ZNF18,
TRAF1, KCTD14, GPRIN2, CAMK1, CFAP53, LGR5, GPAT4, CYP4F11, GAL, LRRC4C, WWTR1, TMPRSS3, PHTF1, SPRING1, CHMP4C, PRLHR, TWIST1, HECW1, FOXQ1, PDZRN3, VGLL2, APOB, MLPH, BOLL, TPBG,
CHST2, CITED4, GRID2, HOXD11, SMS, IL11RA, COL4A1, GP9, LMTK3, NOL4, IRS4, DCDC2, PTPRZ1, PIGZ, PCDHB15, CFAP184, HOOK1, ZNF549, CACNA2D3, NEFL, SRD5A2, ADCY1, FGF20, MOCOS, IL2RG,
NKX3-1, BARHL2, RBP7, SPATA18, NKX2-8, PCDHGB7, SOX3, ZNF395, TAOK3, PMAIP1, HAND2, ADAMTS15, ZNF787, ADAMTS9, TLL1, TRIM67, FUT9, ZNF804B, CCN1, CFAP20, LAPTM4B, UEVLD, CLEC14A, PRKCZ, TTC14,
PLEKHH2, DLX2, HMGA2, RGMB, SOX13, SFRP2, DBX2, SORCS3, PPARGC1A, FOXD1, ESX1, ZNF582, ZCCHC9, CDR2, PRLR, DCC, RHBDL3, BTG4, LRAT, NDNF, KNSTRN, MAP7D3, NEUROD1, HECW2, CD3D,
GPR6, MANEAL, CLIC2, PTHLH, DMRT2, SUPT20H, PRICKLE1, CTDP1, LRRTM1, DLGAP3, KRT19, CLXN, TDRP, FOXL2, MLF1, PEG10, CHD5, CDH8, BMP3, DUSP8, RPSA, FEZF2, TERF1, CACNA2D1, SCG5,
NMU, ANTXR1, PPP1R1A, VWC2, VSTM2A, AQP4, CXCL5, C1QL2, ZFHX2, A4GALT, GRIN3A, HOXB2, GIPC2, RANBP10, ZNF84, H2AC25, ADRA2C, CYP26B1, GSC, P3H2, GLRA1, PCDH1, MAP1LC3A, IGSF21, CDX2,
DIRAS2, C6orf141, SMPDL3A, HOXC12, ZNF454, CIART, GULP1, SLC8A3, PRKACA, H1-7, CACNA1B, GABRD, MALT1, EVX1, PRUNE2, QARS, SOX11, DHRS7B, VWA3B, SIX6, GRM6, NRCAM, MOGAT1, DSC3, ZNF300,
DSP, SERPINB8, PCDHA9, PFN2, CYP26C1, HOXA2, SLC6A5, DOK5, CDX4, SHC1, RUSC1, PCDHB11, TMEM266, KCTD16, BLNK, SKAP1, NKX6-1, EXOSC2, ELOVL2, PABPC5, SLC35A1, PCDH17, EFS, HOXD1, MRPS21,
SIT1, GPRC5B, TUB, OSGEP, IGFBP7, CALCOCO1, COLEC12, DIO3, RAX, SMIM43, EXOC8, PKIB, IGLL1, TSN, OPRK1, WNT16, CCDC178, ADAM12, PRDM13, NDRG4, ELAVL3, SPIRE1, SYT17, PDE7A, PTF1A,
LHCGR, RNF2, ARHGAP6, OSMR, SLC66A1LP, L1TD1, MEOX2, PCDHB8, PLAAT1, NDP, CD276, PRIMA1, RIPPLY3, RGMA, CNOT1, VPREB3, MAP7, ZNF225, SYDE2, PCDHB6, SRPRB, PABPN1, BDNF, PRRG1, C12orf42,
KAT7, SYNE2, NR2F2, CCL1, HLF, SMCO4, HSPA12A, PCDHB10, DUOXA1, BPNT1, ICAM4, SALL1, MOS, ANKRD45, SACK1B, FGF5, IRF8, CTNNA2, WNT2, LIN7A, GUCY1B1, MAP6, CELSR3, FLRT2, ZNF662,
ITGA8, KTN1, USH1G, LRIG3, EID2, PDLIM3, CCDC34, DEPDC1B, KCNA4, ATP5MC2, NRP2, UHMK1, CACNA1S, MAP7D2, SFRP1, FBN2, FBXL7, LRFN5, L3MBTL4, DMRT1, KCNN2, SSTR1, ICAM2, THPO, PROK2,
WNK2, OTP, CEMIP, NKX2-2, PAQR4, TRIM36, SIM1, LYPD1, CANT1, GREM1, MYO10, EXOC1, ZNF875, ZNF281, CFAP91, BMERB1, SALL3, ARK2C, KIF12, SLC6A2, PRDM4, IZUMO1, ZNF264, ALKBH3, FIZ1,
OGDHL, LMCD1, CDK5R2, TUBGCP3, MIR9-1HG, HLA-DQB1, GTF2A1, NKX2-5, SP5, CDCA4, JOSD1, RHEX, LDAH, HMX1, LHFPL4, GALNT5, PHOX2A, DZIP1, B3GAT2, TMTC1, SLITRK2, INSM1, KCNK13, GDNF, FECH,
MSRB3, FBXO2, MYF6, BMP7, SNCAIP, THRB, B4GALNT1, HS3ST3A1, KCNH5, PTPRT, STMN2, FOXF1, GDF3, KCTD12, COPG2, GALP, ARMC1, WBP2NL, TIPE2, ABLIM1, FAXC, LRRC36, RAB11FIP2, PGR, DOK6,
AFAP1, UBE2W, DDIT4L, ATG2B, BST2, PCDHGC5, MARK1, COL25A1, ARHGEF7, ZIC4, PDYN, SCTR, IGFBP5, DPYSL4, NEUROG1, NXPH2, WDFY3, MED25, KLF3, MCOLN3, ZBTB11, STC1, ICA1L, FOXA2, TMEM179,
GABRB3, BTNL9, FERD3L, ZNF667, PIGV, AP3B2, BRINP3, RECQL5, SHROOM1, CDC42BPA, SLC2A8, PRR18, CTSL, DNM3, SLC40A1, TMEFF2, UACA, PROP1, PRDM14, TBX22, NPBWR1, CHST6, EHF, SP8, KCNK12,
COCH, GPR39, SOWAHA, CIMIP1, FGF19, CBR3, TNIP1, SPDYA, MORF4L1, SMAP1, NCKAP1, MATR3, CDK8, CFAP45, OSBPL1A, NEFM, AP1G2, OR5T1, ITGAE, PCDHB16, PITPNM3, GPR26, GALNT9, SCUBE3, CNTNAP5,
LZTR1, PRRX1, EPHA3, WNK3, TWSG1, IRAK3, WBP1L, PRF1, ST6GAL2, EXOSC3, ESM1, CCDC68, PXDC1, LATS1, CHGB, NOS3, PTPRK, DMRT3, SLC22A17, PSAT1, NPY5R, CLIC6, ATOH1, KCNJ9, PRSS16,
SBF2, ZNF229, CDKN2A, PUS3, SLC46A2, SUSD5, UQCC2, CPOX, OTOP1, ISCA1, SYT10, FSCN1, PTCHD1, KRT34, SOX21, SLC4A11, CCBE1, PCDH18, ZAR1, KALRN, AQP5, SRF, PKDREJ, CD40, TMEM181,
SH3TC2, SORCS1, GHSR, TCERG1L, MACROD2, SCP2, PAX9, C1orf74, ABHD10, COL26A1, GALR1, GATA6, KCNQ3, CA14, RGS6, EDN2, HOXD4, FAM50B, SIX3, STXBP6, IRX6, ASCL2, RAB3IL1, ATN1, TMEM263,
DPM1, POU4F2, VCAN, ZDHHC6
